Hyperphosphatasia with Mental Retardation
Homo sapiens, Comparative Toxicogenomics Database

Identifier: MESH:C565495

Marker or mechanism genes (5):
- PIGO (phosphatidylinositol glycan anchor biosynthesis class O): OMIM 614749
- PIGY (phosphatidylinositol glycan anchor biosynthesis class Y): OMIM 616809
- PIGW (phosphatidylinositol glycan anchor biosynthesis class W): OMIM 616025
- PGAP3 (post-GPI attachment to proteins phospholipase 3): OMIM 615716
- PIGV (phosphatidylinositol glycan anchor biosynthesis class V): PMID 20802478
